Organism: Arabidopsis thaliana
Source: Gene Ontology annotations
Aspect: molecular function
Evidence codes: IDA direct assay

Genes annotated directly (1):
- TT12 (MATE efflux family protein): enables, IDA PMID:17601828; IDA PMID:19684242

GO term: polyspecific organic cation:proton antiporter activity
Enables the transfer of various organic cations in exchange for a proton, according to the reaction: H+(out) + organic cation(in) = H+(in) + organic cation(out). The transported substrates are usually toxic molecules, drugs and xenobiotics.
Identifier: GO:0140968
Parent terms: is a proton transmembrane transporter activity; is a antiporter activity
